# WAY-313299

Organism: Homo sapiens
Source: Probes & Drugs

Targets (16):
- ALDH1A1 (aldehyde dehydrogenase 1 family member A1): biochemical pActivity 4.85
- ALPG (alkaline phosphatase, germ cell): biochemical pActivity 5.01
- EPHA4 (EPH receptor A4): biochemical pActivity 6.22
- F2 (coagulation factor II, thrombin): biochemical pActivity 6.28
- KMT2A (lysine methyltransferase 2A): biochemical pActivity 5.6
- L3MBTL1 (L3MBTL histone methyl-lysine binding protein 1): biochemical pActivity 5.35
- MAPT (microtubule associated protein tau): biochemical pActivity 5.88
- MEN1 (menin 1): biochemical pActivity 5.6
- NPC1 (NPC intracellular cholesterol transporter 1): biochemical pActivity 5.5
- NPSR1 (neuropeptide S receptor 1): biochemical pActivity 5.3
- PHKA2 (phosphorylase kinase regulatory subunit alpha 2): biochemical pActivity 4.9
- PKM (pyruvate kinase M1/2): biochemical pActivity 4.6
- PSMD14 (proteasome 26S subunit, non-ATPase 14): biochemical pActivity 6.15
- RAB9A (RAB9A, member RAS oncogene family): biochemical pActivity 5.45
- RECQL (RecQ like helicase): biochemical pActivity 5.65
- THRB (thyroid hormone receptor beta): biochemical pActivity 5.9
